# MDAMB468 BREAST

Organism: Homo sapiens
Source: Enrichr library Cancer Cell Line Encyclopedia
Set type: genes highly expressed in a cancer cell line relative to other lines
Resource: https://portals.broadinstitute.org/ccle/home

Genes (115):
ZNF713, KRT6B, PSORS1C1, OLFM4, SEC14L5, CDKN2D, LYNX1, KLK9, KRT38, MVD, MB, FOXI1, CHCHD2, NEURL3, CYP4X1, FAM3A, KRT23, ATP6V0A4, EMD, GJA5, LYPD5, CITED4, RHBDL2, FBXL12, IVL,
KLK5, LEMD1, SMG9, PRSS27, ATP6V1B1, SLC1A3, PKD1L2, ZNF846, RERG, EGFR, STX19, SLC6A17, CASP14, MGP, CAPN13, IL22RA2, SLC44A2, VTCN1, ARTN, CLDN10, ABHD8, GRAMD2A, TMPRSS13, TYK2, KRT34,
CYP4Z1, ZNF404, CLDN8, ALPP, FASN, ATG4D, FDX2, SEC61G, NOTCH3, ST6GALNAC5, PRR19, WNT6, LANCL2, LOC100507033, C6orf136, CYP4B1, CD14, MRPL49, SLC28A3, KRT16, PADI2, MSMB, SUSD2, S100A8, ZNF835,
SLC28A1, CSTF3, SLC6A9, CMYA5, AZGP1, SULT2B1, CHODL, GGT6, PLAAT2, CPAMD8, CDC37, TMPRSS2, NCCRP1, TCHH, S100A7A, SUN3, SYT12, SPDEF, ATP6V0D2, S100A9, GLYATL2, CLDN23, FMO6P, MAB21L4, LINC00323,
MRPL4, ALDH3B2, VGLL1, PTCHD1, PIN1, RAVER1, CALML5, BARX2, PTH2R, HOTAIR, RARRES1, SLC1A6, ZFP42, SLURP1, CRISP3
